# calmodulin dependent kinase signaling pathway (GO:0099004)

Organism: Mus musculus
Source: miEAA, GO Annotations indirect mature

microRNAs (9):
- mmu-miR-541-5p
- mmu-miR-148b-3p
- mmu-miR-340-5p
- mmu-miR-148a-3p
- mmu-miR-152-3p
- mmu-miR-758-3p
- mmu-miR-136-5p
- mmu-miR-146b-5p
- mmu-miR-146a-5p
